microRNA set: regulation of lamellipodium assembly
Species: Mus musculus
Database: miEAA, miRPathDB GO Biological process mature

microRNAs (1):
mmu-miR-2861
